RECTUM
Homo sapiens, Enrichr library TISSUES Experimental 2025

Set type: genes or proteins expressed in a tissue or cell type
Resource: https://tissues.jensenlab.org/Search

Genes (2318):
SMAD7, IL36R, ENOX1, WNT2, CTSV, ILF2, CACTIN, SYNM, MKX, TAAR1, HDX, B4GALT2, LTF, TMEM233, KRT85, COX11, SLC7A1, CARD8, CTSG, INO80E, KCTD10, UBE2QL1, PCDHA6, PACRGL, ZNF37A,
SAXO5, PRDM11, ITPKC, HSF1, HDAC9, CPNE6, MPO, POLK, SMG1, DYRK4, TBX20, GARIN1B, CRBN, NME2, ACVR2A, OLFM2, ZG16, FZD2, NBEAL1, BLM, PCMTD2, CELSR2, ZFR2, TNS2, ERCC1,
RNF214, PDSS2, H4C15, INTS12, IZUMO2, RTP4, ILF3, GPER1, GALNT14, UBE2T, FAIM, ALDH1A1, GTF3C6, SLC12A2, OPRD1, ATP1B4, TSR3, FAM89A, USH1G, ATIC, SFXN5, SLC45A1, ZDHHC12, USP54, PLET1,
FCF1, AGBL1, XRCC4, TCF23, MYH2, NCKAP5L, MAGEB1, TSHZ1, PPP1R15B, PLPP2, KRT36, SAMD12, DSTYK, GPRIN2, RAD54L, TET2, INSC, CD1B, ZNF329, TTLL2, PLIN4, DACT2, ZDHHC2, RHBDL1, FCMR,
C1GALT1, SERINC4, TMX3, ZNF655, IP6K1, GALNS, SIGLEC7, PSMD13, KLHL15, NANS, NUDC, ANXA5, SMCR8, NRM, FAM53B, ABHD2, DNAJC18, ZNF345, MAGEH1, DCC, ATP5PD, ZNF256, KDM1B, ZNF474, IDH2,
MSL1, NFYB, NLRP7, SLC6A5, ZNF280D, PHACTR3, DDX47, TXNL4A, LSMEM1, GPR183, GANC, ADAM29, EIF3CL, KHDRBS1, PCCB, HOXA1, KASH5, ABCF1, WFDC1, SPTBN2, TMUB2, YPEL1, SLC2A10, ETV3, ZNF410,
CCDC125, SOWAHB, SLC35A3, SPTBN1, MRPL20, HOXA9, RHOBTB1, BSDC1, VARS1, CSRNP2, NUSAP1, PPP1R14B, CNN1, ELP5, C1QL2, NACC1, ANKRD39, PXMP4, BUB1, ZNF544, TNFRSF10B, PSMB11, CYSLTR2, WASF1, EML2,
ELP4, LINGO4, MED8, LRRC26, LYPD2, ZNF614, WIPI1, KRT1, ZBTB7C, DDO, TMEM268, HESX1, ATXN1, SESN2, KCNIP1, UEVLD, SLC39A9, EIF4A1, WWP2, HIPK2, MCCC1, DNAAF6, CDC14A, KLF4, CBX8,
MAGEA11, PDZD9, MON1B, PLA2G10, TSKS, XRCC6, NCOA1, TMEM67, GAL3ST3, SNRNP27, EDRF1, PTCH1, GALNT5, UBA2, SUN2, SENP2, XKRX, ISG20L2, FAM13A, DHX9, KRT28, BAHCC1, RIIAD1, JDP2, GRM7,
MCTP2, ANKS6, ULK3, CRADD, GUF1, ADAM30, FKBP3, MAML3, TLX3, WDR88, TBX18, PYGM, TMEM45B, IVNS1ABP, TAF5, ARPC1A, SERINC2, OR2D3, TRAF7, PODXL2, LRRC45, MICOS10, CCDC102B, PKIG, FBXO28,
CALY, CHRFAM7A, DPPA2, TAGLN2, SEMA3E, ZNF70, TMEM74B, UCHL1, SLC35F3, BRF2, INF2, GAR1, INTS10, MYH13, PXDNL, NMNAT2, AARS1, SRPX2, CIMIP2A, FGF9, KATNAL1, MAP3K8, CCT3, CA13, SLC37A1,
LRFN2, ZBED2, ALDH6A1, KRT5, CENPI, CS, FBXO31, LIPT2, CNOT4, MGRN1, NPIPA2, PANK2, CPA4, A4GALT, TFDP2, MOK, GOLGB1, COL6A3, ACO2, LARP4, SP100, OR8K1, TRIM38, TRAP1, LRRC8C,
KRT20, TM2D3, RPN2, CLEC14A, MPPE1, PIF1, NID1, HACD1, EMILIN1, RRP36, IQCK, MAP3K11, ASIC2, ZNF707, CDHR4, SERINC5, YPEL3, CCDC112, BOC, NOL7, YIPF4, ADGRG7, PPIB, CD2AP, GRAMD2B,
NSFL1C, ABHD18, ACTR1B, DBF4B, CLDN12, ZCCHC3, SYT17, TMEM8B, LARP6, PPP2R3A, RAD9A, GBP1, NAA80, FGFBP3, PIK3C3, PPEF1, PDXDC1, KDM4E, PHF6, GPR137C, ZNF618, PDE3B, MID1IP1, TMEM151A, FUBP3,
GAB4, KIF11, CCNT2, MSANTD1, KRTAP23-1, QRICH2, DCP1B, DDX17, CLCN3, EPPK1, ZNF44, IL18RAP, LAP3, ATL3, VPS72, ZNF222, ANXA6, LRRC38, TIGD6, NKX3-2, ARL4D, MARCHF2, FFAR4, ANAPC16, GGT6,
ARL4C, ZBTB39, PROSER2, NEUROG2, TMEM168, HAUS6, COPS9, PRMT8, PSPC1, RPS7, KCNA5, HBA1, ECD, SH3BP2, SOX2, DYNC2I2, RPAIN, CAVIN2, TMEM74, ZNF593, NACC2, HPX, SMTNL1, SPEF1, GRM5,
CARD10, UNC5CL, VEGFD, RUVBL2, DNAJB14, URI1, DQX1, NAE1, ZNF668, ZFHX4, RCOR2, RMI2, ARHGDIB, ITGB7, SCN2B, CD9, SETD9, OGFOD3, LRRC4C, KPTN, MYCBPAP, RIMBP3B, TKT, RHOBTB2, SERBP1,
SACK1D, UBTD2, AMN, GALNT11, TUFM, GLYAT, PCCA, NPIPA8, TCTN3, INSIG2, TMC7, FCHO2, PSMC2, A2M, CACNG5, NT5DC2, IKZF2, KPNB1, HEY2, RNF10, FNBP1, METTL21A, MLXIPL, KRT37, FCHSD2,
TRNAU1AP, CST9, NONO, FANCE, DECR1, THAP11, PDCL2, TMEM156, GARIN6, MRM1, ACAP3, ZBED3, OR2K2, CASTOR2, SLBP, N4BP2L1, NKPD1, NFKBIB, TRIM17, SALL1, TPK1, IFT80, RPS19, WDR7, DIRAS2,
NPB, MVB12B, APMAP, SREBF1, TMEM207, AZIN1, GLDN, HSCB, PTPN3, EEF1AKMT3, RHBDD3, DCST1, ANKRD49, ZNF780B, UTP25, HSPBAP1, TMEM17, TANC2, EPHX1, UBE2J2, THAP7, ZNF672, ACHE, CHCHD1, CRACDL,
LRRC74A, VWA2, TMEM43, SNRNP25, TRIO, FBXW12, HDGFL2, PDLIM7, GSTO1, NCKAP1, NPM3, ZBTB40, IRX6, TRIM58, ZNF3, LRRC4, H2BW2, KSR1, CORO1C, SLC35F4, CANX, NARS1, TOP2B, FAM53C, GUCA1C,
MAP7D2, CHRNA1, FARSA, MEPCE, TBC1D32, ACBD5, PTAR1, WBP4, CRY2, QSOX1, SPACA9, DTNB, CCNT1, KCNJ15, RASL11A, FES, LEKR1, MAP3K19, GFPT2, AGBL2, MYNN, KRT13, ZNF521, KRT35, CCT7,
SAMD13, ZNF559, PRDM8, SERTAD2, COL6A1, TDRD1, OLFML3, SH2D5, KMT5B, RPAP1, ALKBH5, ACVR1B, ZNF462, EFCAB3, SLC4A9, ANO8, EVX2, RBM34, PPIH, ENTPD4, OR10Q1, FBXW5, NME6, RECK, DDIT4,
CDH20, SF3B2, UTS2B, ATP5F1A, NRK, KCNG2, WNT8A, DGCR8, ACY3, TOPORS, PJA1, CREBL2, SENP7, RPS16, ZNF598, CBFA2T2, ESPL1, SMARCC2, RLIM, SF3A1, PAICS, FAM221B, KLHL5, RPL7A, PAPLN,
DLX2, USP22, UNC13C, TDRP, TTC12, ZNF541, RTP2, SF3A3, PDPN, KNSTRN, TARS1, C4B, TNFSF4, FASTKD1, DNAJB1, KLRG2, ZNF124, TMEM106C, SLC35A2, STK32B, CYP2W1, AFAP1L1, LIN28A, F7, RPS5,
CNIH1, SLC41A1, YPEL2, MYPN, CHODL, CNTROB, SYF2, TRAF3IP2, STXBP1, WNT7B, IFT38, ADAMTS15, ACSF2, TUBA3D, RIC1, ADGRG1, COPG1, CNTD1, PCGF1, TPCN2, DRD4, KLHL26, ZDHHC20, DLST, DCAF13,
DSG2, DDAH2, TMPRSS11F, SDF4, KLHL6, SEC24C, EPAS1, BUB1B, EPSTI1, ZNF646, RAD51, COA1, KARS1, ZSCAN30, NDUFAF6, OR6K3, GTF2IRD1, AAGAB, PICK1, NOA1, SMOC1, SLC6A19, OR2M4, C4BPA, CABP5,
M1AP, LOC400499, KIAA0753, MICAL2, ZFAND2A, ZBTB3, TFB2M, ESCO1, HNF4G, PIGX, ASDURF, HTR4, RPL6, PBK, KPNA7, RFX5, ITGA11, TVP23A, DEFB131A, SRRM3, MSANTD2, DTWD2, ODAD3, KTN1, EMID1,
SRPK3, ZNF219, POC5, TMED6, KCNE5, PRR30, FAM50A, ZNF608, ADGRB3, MRPS30, WDR72, FBN3, TIMM17A, PSTK, FAT3, RFPL4A, TGM5, LAPTM5, FAM131C, GUCY1A2, RRAS, FUBP1, USP30, SYT6, CAVIN3,
RPS18, TMEM208, STEAP2, SENP1, FABP5, PRAC1, FANCL, KRTAP2-2, URB1, LMNTD1, KLF9, PDSS1, BACE2, NSUN6, OR51M1, TOX, TMEM200A, CCNL1, ZNF76, PGM2, SNX16, GBGT1, TRAIP, COL20A1, ADGRG4,
EDARADD, DSTN, CDC25A, SELENOV, TOMM20L, MYH8, MAB21L4, APOB, EXD1, HDAC10, LRRC73, PCSK6, DZANK1, ORC5, GET4, KRT6C, HOXA4, CEP70, RPUSD4, CECR2, CHRNA4, GNB1L, MYH1, HELLS, PLEKHS1,
TP53AIP1, DDX20, LRAT, NDUFS1, CAMK1G, MYH3, SYT10, CDCA3, ZXDA, DERL3, CCDC159, ZNF585B, HCRT, CDR2L, DHFR2, SLC38A5, LOC102724428, VWF, ECT2L, EIF2B2, EN1, FGA, NOX4, MDH2, DIPK2B,
TMEM88, GPR3, KRTAP2-3, RLN3, IL22RA2, NPIPA9, C4A, WDR73, MARF1, DCAF11, HOXB13, LAMP5, IFT122, GLO1, GRHL2, GNL3L, APOA1, ZNF470, COL6A2, CHP2, TRMT5, ZDHHC23, AFF3, ZNF507, SLC60A2,
OBI1, RAPSN, NOP53, CHCHD3, PECR, SEMA6A, GLRX2, PFN1, LRPAP1, TRAPPC12, RETNLB, FSD1L, DEXI, ADAMTS20, KLF5, HENMT1, HMGCR, LMNA, SMTNL2, ZNF649, HAUS2, TIGD3, LEO1, DDX53, CTHRC1,
AKAIN1, PCDH17, LYSMD3, DDB1, AKAP8L, TDRD12, POLR3K, SLC18A2, NFKBID, XK, SMARCAD1, PRELID1, KRT3, CLEC2D, UBE3B, CHRDL2, SORBS1, AADAT, PHF23, RPL10A, APOBR, LARGE1, SLC51B, TNFRSF6B, FREM2,
FOCAD, NEUROG3, UNC93A, CBX4, PLAAT1, PURA, NCOA6, SLC6A15, ENC1, NSUN3, ASAP1, HNRNPL, OLFM1, CYP7B1, PRODH, CDCA2, GFAP, USP20, YIPF2, TTC19, TAFA2, DOCK1, RTP3, DEAF1, AKAP5,
NOBOX, FAM111A, FA2H, FPR2, SLC22A3, POFUT4, DRC11, IP6K2, PUM2, CCP110, CENPU, STMN4, HAUS1, BTN3A1, FARP2, SNRNP35, TATDN2, MTIF3, DES, HSPA1A, CA1, FKBP14, EIF4A2, NDUFB10, DEPDC7,
SETDB2, TMEM26, ECH1, ESPN, FUOM, KRT19, SLITRK2, RAET1E, KRT16, P4HB, ARL13A, MLXIP, CDKN1C, TBX22, NGEF, KIF6, RFESD, IFNLR1, SNTB2, PVRIG, BARHL1, ZNF268, PTPN18, EFNA2, ENY2,
TFAP4, TK1, GCSAML, SCN9A, PITHD1, ALAS1, TNFRSF13B, OR6B1, CDH18, ARCN1, RBMS2, KRT26, FLOT1, PHF11, CES5A, AOC1, LOXHD1, ADGRF4, MAGED2, LRRIQ1, ZNF134, GRAPL, PSMA6, DHRS12, CYFIP1,
TYSND1, GABRB1, SETDB1, ZNF71, SCRN1, RBM26, NRN1L, KRT24, NHEJ1, ITGA5, CKS2, HAL, ARHGEF28, CCDC47, MYH14, PTPN11, KRT2, PSME2, SRRM4, INO80D, LRPPRC, PRAME, ZNF497, UNC45A, CMTM6,
DRC2, CAND2, EEIG2, JMJD6, PRDM10, RTN4R, KITLG, DSCC1, PPARG, MVK, CACNA1E, EIF2S1, OR2T10, NUMA1, TMEM60, IL5RA, LMNTD2, NUFIP2, IFT22, DDX60L, SLC25A38, EFNA4, MAPK4, ENHO, DNAI4,
DKK1, CAVIN1, PCGF3, ZMYM3, SH2D3C, PALMD, ETV5, BAZ1A, BMF, UTP11, AJAP1, PKD2L1, ZFAND6, CLN6, FBXL4, ELL3, CLDN15, HOXA5, ATP7B, YTHDC1, B4GAT1, METTL18, SLC25A26, NEDD1, LEMD1,
VWC2, ACE2, ICA1L, DHX16, LGI3, TPP2, ANKRD12, MS4A6A, NOSIP, CHST10, PI4K2B, CEBPZOS, TM4SF5, VASH2, MRAP, SMCO4, ITIH2, ZNF844, DALRD3, CSDC2, DRC4, GDF10, KCNQ1, AFG3L2, TUBGCP6,
PPIAL4A, SBDS, ALDH1B1, KCNQ3, MARCHF10, TGM4, CCDC88B, CDT1, SHC2, B4GALNT4, HNRNPUL2, DUSP19, TESK2, H2AP, DNM2, CCDC172, JSRP1, ZBTB37, IL3RA, LYSMD4, SERPINB5, ZNF777, SLC29A2, SDHAF3, METTL21C,
ZNF512B, FFAR3, CEBPB, PRR36, XKR3, POU2F1, MEGF9, OSBPL5, LPIN2, UBA6, ZNF354B, ARHGEF15, SLC22A24, TTPAL, ERCC3, SSMEM1, GFI1, PCSK4, SLC1A5, RXRB, DDX52, OR51T1, SOX8, SUDS3, FNDC11,
ANXA9, MRPL36, RHBDF2, SLC22A11, AHCYL1, MRPL42, FGFBP2, RASEF, LPAR6, HSBP1L1, TMEM143, PIAS1, NXPE4, LOXL1, LAPTM4B, NAIP, INSYN2B, ZNF296, DRD1, BLTP2, KRT33B, CELSR3, ALDOC, H1-6, AFM,
CCDC158, UNC93B1, HBA2, NRIP3, TMEM154, PACC1, FOSL1, ZBTB35, ATXN3L, CLDN5, CDH23, ATP13A2, HMGCS2, CEP72, LPAR5, DRAM2, SIGLECL1, PIH1D2, NAP1L5, PCDH8, PPEF2, ACSL5, DHRS3, STK17A, SMIM7,
AOC2, EXT1, EHD1, KLF14, EMX1, RGS6, EIF2AK1, TCEAL2, PAFAH1B1, TIMP3, SQOR, PGAP3, KEL, GTPBP3, EXTL2, NNT, SLC4A1, MYSM1, STX19, GVQW3, NIPAL3, MOSPD3, DIPK2A, SRFBP1, BORA,
ZFYVE19, FOXP4, OTUD7B, THOC2, HCN3, FAM161A, ZNF419, HSPA1L, WFDC8, DBX1, CCNL2, NUDT17, TMEM182, PCSK1, WDR24, MYO1F, SLC39A5, LRRK1, BEND4, LRRC69, IL22RA1, RIC8B, RNF215, CCDC71, TRIB3,
MAP10, BICC1, ZBTB44, CIBAR1, COQ4, RASGRF2, IFI44L, TMPRSS11B, ATRNL1, CPED1, PSMD11, QARS1, HEMK1, LDOC1, LRIT2, LRRC53, CORO2A, KIAA2012, TNRC6A, RSPRY1, IPMK, CCIN, S100Z, SHISA6, ZNF644,
WRAP73, PCDH18, BBC3, TPI1, PGAP2, PTPN13, CSNK1G2, PIK3CG, SLC10A3, CNN2, USO1, ALKBH1, NAT16, ATP8B2, ADIG, SLC15A5, SPSB3, P2RX2, ATP2A1, CLDN8, POSTN, CATSPERZ, MBOAT2, LRRC47, SELENON,
ANKRD33B, TMEM181, SLC23A1, LENEP, SECISBP2, DEPDC4, AK4, ZNF280A, EFTUD2, KCNH6, GTPBP2, TMEM39B, CCDC182, HMX2, EME1, FGFR1OP2, TTI2, HAUS8, DGCR6L, ZBTB46, AQP11, GABRA4, CORO1B, KANSL2, HNRNPA3,
PAPSS2, POLD3, PLXND1, TRMT2A, ALG8, LRRC8D, CDCA5, ANKLE2, DMRTA1, MBTPS2, SSBP2, NOP58, CPNE4, IFI44, SLC20A2, ALLC, ZCCHC2, HSPA4L, OXER1, CAP1, VWA5B1, LRRC4B, IGFALS, SLC25A27, SH2B3,
GJB2, ABCG4, HSPD1, SCTR, KCNJ16, CHGA, RBBP8NL, HSDL2, UQCRC1, ZNF669, BUD13, WDR90, MINPP1, ITGB1, PHC1, IRS4, YJU2B, SMN2, MFSD6, HNRNPA1L2, DR1, FAM131A, TOGARAM1, OLFML1, KANK4,
PLAAT5, PHEX, ABCC12, HTR1D, TCP11L1, ENTPD8, LSAMP, GPR75-ASB3, RNF115, COPB2, AXDND1, CHST2, ATF5, NISCH, RMND1, DCTN2, TMTC4, MMP26, PALB2, HNRNPA2B1, CCDC43, CDC16, RTN4RL2, RAPGEF5, ZBTB45,
PEBP4, TMEM47, SIM2, PPA1, KLRG1, MINAR2, KHDC4, CORO7-PAM16, WNT9A, CPT1A, TENT4A, ZNF169, LNX2, MCHR1, PHF14, IZUMO3, RNF186, ST8SIA6, GAL3ST4, NSA2, SLF1, BIRC7, TAF12, TOGARAM2, SCARF1,
DLGAP2, PADI3, KRT72, KCNJ13, KIF23, FAM9B, ALG10B, COLEC10, ZNF518B, PPP1R12A, SS18L1, NCAN, PIGH, COPA, PTPRC, NUCB1, NUDT6, HNRNPF, POLR2F, CCDC15, APOL5, CCDC62, PRR7, MELK, CCDC150,
PRKAR2B, RBL2, EDAR, RIMBP3, ZNF687, ZSWIM4, MMP16, SDHAF2, DYNLT2B, CHD9, VASP, UCN3, FRMD8, MIS18BP1, ANKRD24, LMAN2, RNF26, UGGT1, FOXK2, AKIRIN1, THUMPD2, LCMT2, QRSL1, ABCB9, PJA2,
ZNF569, HNRNPM, DCTN1, ARL16, PLA2G5, EFEMP1, DVL1, SMC1A, MAP6D1, OR6P1, AGAP2, EPS8L1, KLHL14, RNF11, EPHA8, EIF4A3, ANKRD34B, FXYD5, ELOVL7, OVCH1, GPR27, GARRE1, KANK1, TMEM150A, TTLL7,
MTUS2, NDUFB4, ATP6V1A, ADCY9, ACAA2, KCNH3, FOXRED1, KTI12, KLF3, NR5A2, CALHM3, CNOT8, ZNF609, RRBP1, AIM2, XKR6, VCP, DPYSL3, GSX1, NEFH, MATCAP1, BICRAL, MAFG, SEMA4A, IL18R1,
ARHGAP44, ZFHX3, TMTC3, GPR150, SEC61G, AKAP7, SGSM3, CCDC86, SCNN1D, SOFU1, ZNF180, RAN, CCDC85A, P4HTM, GPAT4, ENTPD5, ZNHIT3, KHSRP, EPC2, ANK2, ZNF322, NR2C2, ZNF445, ATP8B3, RGCC,
NETO2, ZNF827, MRS2, SAMM50, NYAP2, KLF2, TRIOBP, ACADVL, KIAA1958, PCK2, KCNJ6, ZNF250, CYTIP, AEBP1, TTLL1, OR51G1, RNF150, ZFAND5, LEMD2, TECPR1, PLEKHA2, PRSS48, IMMP2L, SGK3, ARRDC4,
CMAS, HSP90B1, TRIML2, TBCCD1, SMAGP, H4C7, TERB2, REXO1, TRIM44, PRR15, SECTM1, GCC1, MGAT5B, STPG3, LHX6, MAP1B, EYA2, ZNF704, GPD1L, RFPL4AL1, KRTAP8-1, KCNK1, TMC2, SUCLG2, SMCO2,
GJC3, NOL11, RAB11FIP4, MDFIC, SPECC1, PLG, ZC3H4, MARCHF8, PCF11, TDRD3, ALOXE3, CNTF, PHOSPHO2, OSBPL11, ACADM, RAB41, LAMA2, FNBP4, BASP1, BDKRB1, EVC2, AP2B1, GPBP1L1, ELP3, EEF2,
EPHA1, DHX58, KPNA2, ABHD14A-ACY1, ABCC10, RNF207, ABCC2, CKB, SHROOM3, NRP2, SYNPO2, KLK10, TSPAN32, ATP11C, TOB2, UBAP2, TMEM176B, TOR3A, LMNB1, OLR1, POC1A, TUSC1, DHPS, CCNDBP1, AS3MT,
FAM193B, SRRT, TRABD2A, PLK2, RB1, OAZ3, AVPI1, DEPDC1B, KLF7, ZNF830, NPR1, GABRE, MSMP, FADS2, TMEM35B, ERCC6L, USP17L15, FIG4, PURG, FBL, ATP2A3, SAMD4A, TRPM7, USP17L10, HOXC5,
TIMP4, NYNRIN, UBE2U, ZFP36, DYNC1LI2, RIPPLY2, ACBD7, RAVER2, UPF1, C1GALT1C1, SIX2, OSCP1, RGL4, SF3B3, IRAK1BP1, APTX, GPATCH4, TCTA, ATP8B4, SPAST, KCTD9, ZNF80, ZNF780A, CSRNP3, SLC6A8,
NFKBIL1, USP14, TSHZ3, HNF1B, PRKCQ, ARID5B, ZNF513, ATP13A4, PRDX1, SOBP, CDC25C, PSMD2, CCDC18, PODNL1, GUCA1B, OTOL1, SLCO1B1, TM6SF1, EHD3, TAGLN3, PPP1R12C, CERKL, FIGNL1, AMZ1, ERAL1,
NUDT8, SLC9C1, ARL6IP4, LGSN, CHAF1A, HTR1A, PAQR9, ACER1, RITA1, VIL1, ABCA7, KLHDC8A, CATSPERB, KCTD8, WDR55, TMEM266, FGL1, HECTD2, ANKRD13D, ZSWIM7, MIGA1, DCAF5, ADAD1, DNAJC3, PALS2,
TCAF2, PDZRN4, KRT75, LRRC3, CDC42SE1, OR4C3, FBH1, HNRNPU, TRIM68, MED15, MTMR6, HAUS3, RSKR, CNPY1, HCFC1, CCDC66, FBLN7, ZBED11, PKNOX2, ZNFX1, KCNE4, LTBP4, N4BP1, ARHGAP15, NACA,
SLC22A23, NEMP1, CCDC69, URM1, FAM222A, CTSE, TIFA, PLEKHD1, RPL21, TBX2, GPR88, TRPC1, NREP, AXIN1, ZCWPW2, NPVF, DISC1, PIWIL3, HNRNPK, GPR83, KLHL20, CBLL1, CAND1, NSMCE4A, MS4A5,
HSPA1B, CCL2, ZNRF3, KRABD3, FHIP1A, NEURL1B, DEFB115, GLT6D1, TMEM44, YPEL4, ADGRG3, DDIAS, RASA3, CRISPLD1, SPDYC, ZNF774, FAM222B, DOHH, GCDH, SMYD2, ZMYM5, CD164, TTC13, TFDP1, GPR132,
SOCS1, OR9K2, HEXB, DDAH1, ZMYND19, RIMBP3C, SYNE1, PIGQ, GTF2E2, UPF3B, HAP1, ELF2, ANAPC5, COL14A1, TIGD7, LFNG, KRT77, RTP5, ITGA7, RTRAF, MORF4L2, MT1A, TMEM196, ZNF619, DDI1,
PGAP6, KRT84, ZBED4, CDC37, CAPN6, MLF2, TRIM7, TMEM9, ZNF391, SWI5, ETNK2, CEP350, PLEKHM2, UBE2W, PCDHB12, TNK2, USP17L21, ZNF367, UGDH, EP400, HAPLN4, DMXL1, BRD10, MFNG, ATN1,
VRTN, POU6F1, GATA4, MCPH1, PKP1, KXD1, UBASH3B, YAF2, RGS4, RMND5B, TPST1, LAMA5, UBL4B, UNC50, MAGI1, TPM2, F13A1, FERMT3, PHLDB3, A1BG, PRDM14, PTPRJ, MYH7B, PITPNB, KLB,
NEK5, ABRA, CFAP157, GPR152, SLC36A1, TRPA1, ERCC5, ANAPC10, USP17L2, DCHS1, LDLRAD4, TSNAXIP1, LGI1, CABIN1, B3GALNT2, DUSP14, ING5, H1-3, TMC5, MRPL57, ECHS1, GTF2H3, RSRC2, MBD5, ZNF81,
MTBP, PCDHA4, PIGR, USP42, CEP85, RPS6KA1, NEFM, BICDL2, AP1B1, MS4A7, LIFR, NPRL2, ZNF683, BTBD8, RPUSD2, RBL1, TAF9B, TRAK2, EIF4G1, IL15RA, BORCS7, ARHGAP39, ITGB2, FAM120AOS, GPATCH8,
HEATR9, RPL5, PDZRN3, PTAFR, CCDC85B, LMOD2, ATG10, CLCA1, RNF141, PIGB, TNFRSF1A, ARMCX6, CREB3L1, B3GNT9, WEE2, MMP19, SPX, ZNF514, LYPD1, ZSCAN16, RPL7, MIF4GD, PTPN22, VCL, FAM78B,
NUAK2, CHST8, HIP1R, MLIP, PPP1R13L, SELENOS, CHI3L2, CCDC141, TTF1, GOLT1A, BRINP2, RASSF8, CORO6, ERMAP, TBC1D19, MEGF6, TCP11X2, FHIP2B, USP17L20, IFI6, ARHGAP40, B3GNT3, SLAMF9, RAMAC, TDG,
PRAG1, EDA, GAPDHS, FBXO33, ZCCHC10, PITPNA, FZD9, NPY4R2, CDYL, PSMC3, VCF2, EHD2, ROBO3, NRDE2, CALCR, CCKAR, PMPCB, KRTAP24-1, PEX26, BMP3, CACNG1, APCDD1, MED4, KIF18A, FBN2,
PIPOX, MAGEB16, GPBP1, FAM117A, RNF43, MAST3, LRRC61, ABHD8, WARS1, THAP2, YWHAZ, TSPYL4, DPP4, ARL14EP, HADH, RPSA, CTTNBP2NL, TMTC1, ARHGEF3, ZNF358, CCDC186, FAM167A, SUN1, PSMA3, ITGB6,
SVIP, CIB3, NDUFA10, IQCC, WDR75, ZBTB7B, TNXB, GDF15, RSPO1, COPG2, TREM1, CLIP2, TAGLN, POLR3B, TMEM132C, GTF2E1, PLEKHA1, FGD2, DRP2, DISP3, AFAP1, PER3, TIMD4, HBG1, NKAIN2,
GALNT8, SMPD4, ARFRP1, GPR63, OTOP3, CDC42SE2, RBFA, ZNF667, CITED2, ELF3, KHDC3L, STAC2, FNDC4, SPRY2, ZBTB42, ESR2, SNAI1, DRAXIN, TMEM176A, NPM1, SYNCRIP, EFCAB12, SCN1A, TGIF1, BBS4,
ZNF146, TGFA, DNAJC16, RRM1, WBP1L, HSPA9, GPATCH2, TENM1, KRT12, ESD, EHF, MX1, IRX1, SMARCE1, POLE2, PROM2, NEK1, DUOXA2, CPSF4L, PFKP, WDR53, ENAH, DNM3, GATAD1, ZNF530,
TLDC2, POLD2, IL20RB, IRAK1, GNPTG, PXYLP1, SLX4IP, THSD7B, ZNHIT1, LCT, SNX21, KRT81, GPR22, UNC5D, MASP1, PHB1, CCDC68, CCAR2, RSPH14, TMEM244, C1QTNF12, CA2, TNPO1, TAS1R1, NOD2,
RYR3, ZXDB, ANKRD11, CWC25, TRIM67, TMEM190, ABHD12B, GMEB1, MAP3K21, PRDM5, FNIP1, PADI2, SPMIP8, SNCAIP, GSR, TRIM37, ZYG11A, WRAP53, NOL4L, TSPAN1, SLITRK5, ACSS3, KRT79, RNF166, ANKRD46,
DBNL, REPIN1, SDHAF4, ADCY4, AHCTF1, CCDC40, ASCC1, TBX19, SLC25A30, NPIPA5, CDH17, NLRP8, CNBD2, IFNE, ZNF365, USP17L18, HOXB9, ZNF547, ZNF383, OTP, MATK, ICE2, RPL19, RCC2, KCTD12,
ATG4A, TNFSF18, GTPBP10, NDUFA9, LMOD1, QDPR, RHBDD1, TYK2, SORCS1, BAIAP2L2, TRPM6, ATP1B1, GAPT, OR4X2, AK3, PIK3R5, CIMAP1A, VPS35, MRC1, AP4S1, MAN1B1, DYSF, ADAMTS18, LRATD1, HOXD12,
GABRA2, ZNF438, POLR1E, PDCD2, CDCA7, ZBED8L, SIL1, ZRANB3, ANKAR, PHF10, EIF2S3B, LKAAEAR1, IDH3A, FGG, FBXO44, VAPB, CEP76, TRIM25, CTPS1, POGK, CETN3, ANKS1B, MPV17L, MAB21L3, POPDC3,
UNG, XAF1, BCO1, AVEN, ASL, RCOR3, RIC3, KNG1, NR2F1, SNAP47, ZNF549, TMPRSS3, SGO1, BRD7, EGR3, OLA1, ANKRD34C, CCR9, CNOT12, CT83, SH2D3A, PDCD1LG2, MDM2, PPA2, ACY1,
UBQLNL, GPD2, ZIK1, FOXD3, CRY1, ACOT6, TMEM59L, MYOF, ERP29, AP1G1, CAPN1, MYO10, ANAPC13, GARIN4, WDFY4, HMG20A, KDM7A, ARL6, NLRP4, TEKT2, BAAT, HNRNPLL, ZBTB26, FERMT2, MBD6,
PPL, KLF6, IL36RN, MORN5, RNF149, COX4I1, SVIL, ZNF488, MAP4, PIK3CA, EFCAB10, SPCS2, SDR16C5, GPR45, DGKQ, SLC52A1, MYB, BPIFB6, MCRIP1, TUSC3, CFAP47, NCAPD3, TP53INP2, CLOCK, RNF122,
ZFC3H1, FSCN1, KIF14, HPS3, FAM174B, TRAM1L1, ZNF211, HTRA1, KRT6A, GINS4, PIGA, HMGB1, DHH, HARS1, ABHD1, ARSK, CFAP299, BAG4
